# PD229854

Organism: Homo sapiens
Source: Probes & Drugs

Targets (7):
- ALDH1A1 (aldehyde dehydrogenase 1 family member A1): biochemical pActivity 5.45
- FFP: biochemical pActivity 4.9
- HPGD (15-hydroxyprostaglandin dehydrogenase): biochemical pActivity 4.95
- HSD17B10 (hydroxysteroid 17-beta dehydrogenase 10): biochemical pActivity 5.1
- MAPT (microtubule associated protein tau): biochemical pActivity 7.25
- SMN1 (survival of motor neuron 1, telomeric): biochemical pActivity 6.15
- TSHR (thyroid stimulating hormone receptor): biochemical pActivity 4.4
